Organism: Xenopus tropicalis
Source: Alliance of Genome Resources disease annotations
Evidence codes: IEA electronic annotation

Associated genes (2):
- cldn6 (claudin 6, gene 1): implicated via orthology, IEA based on CLDN9 (Hsa)
- cldn6.2 (claudin 6, gene 2): implicated via orthology, IEA based on CLDN9 (Hsa)

Disease: autosomal recessive nonsyndromic deafness 116
An autosomal recessive nonsyndromic deafness that has material basis in homozygous or compound heterozygous mutation in the CLDN9 gene on chromosome 16p13.3.
Identifier: DOID:0112162
Synonyms: autosomal recessive deafness 116; CLDN9-RELATED CONDITION; DFNB116; HEARING LOSS, AUTOSOMAL RECESSIVE 116
Parent terms: is a autosomal recessive nonsyndromic deafness
